# Arnold Chiari Malformation

Organism: Homo sapiens
Source: Enrichr library DisGeNET
Set type: genes associated with a disease
Resource: https://www.disgenet.org

Genes (15):
- PTCH1 (patched 1)
- CHD4 (chromodomain helicase DNA binding protein 4)
- FGFR1 (fibroblast growth factor receptor 1)
- PORCN (porcupine O-acyltransferase)
- POR (cytochrome p450 oxidoreductase)
- FUZ (fuzzy planar cell polarity protein)
- FGFR3 (fibroblast growth factor receptor 3)
- SETD2 (SET domain containing 2, histone lysine methyltransferase)
- NOTCH2 (notch receptor 2)
- ZIC1 (Zic family zinc finger 1)
- MKS1 (MKS transition zone complex subunit 1)
- ERF (ETS2 repressor factor)
- FGFR2 (fibroblast growth factor receptor 2)
- PPP1R2C (PPP1R2 family member C)
- SC5D (sterol-C5-desaturase)
